Disease: Gabriele-de Vries syndrome
Species: Drosophila melanogaster
Database: Alliance of Genome Resources disease annotations
Description: An autosomal dominant intellectual developmental disorder characterized by delayed psychomotor development, variable cognitive impairment, often with behavioral problems, feeding problems, some movement abnormalities, and dysmorphic facial features that has material basis in heterozygous mutation in the YY1 gene on chromosome 14q32.
Identifier: DOID:0070802
Synonyms: GADEVS; YY1-RELATED CONDITION
Parent terms: is a autosomal dominant intellectual developmental disorder; is a syndrome
Evidence codes: IEA electronic annotation

Associated genes (1):
- pho (pleiohomeotic): implicated via orthology, IEA based on YY1 (Hsa)
